cellular response to metal ion (GO:0071248)
Caenorhabditis elegans, WormEnrichr library GO Biological Process GeneRIF

Set type: genes linked to the term through PubMed papers that mention both

Genes (9):
- crt-1 (Calreticulin)
- exp-1 (Gamma-aminobutyric acid receptor exp-1)
- glit-1 (Neuroligin-like protein glit-1)
- gur-3 (Gustatory receptor family protein 3)
- hmg-1.2 (High mobility group protein 1.2)
- hsp-16.1 (Heat shock protein Hsp-16.1/Hsp-16.11)
- lite-1 (High-energy light unresponsive protein 1)
- mod-1 (Serotonin-gated chloride channel mod-1)
- pam-1 (Puromycin-sensitive aminopeptidase)
